Relations of Homo sapiens RPL21P19 in curated interaction databases, through Pathway Commons

RPL21P19 interacts with CAND1 (BioGRID) [PMID 21145461]; COPS5 (BioGRID) [PMID 21145461]; CUL1 (BioGRID) [PMID 21145461]; CUL2 (BioGRID) [PMID 21145461]; CUL3 (BioGRID) [PMID 21145461]; CUL4B (BioGRID) [PMID 21145461]; CUL5 (BioGRID) [PMID 21145461].